# poly(A) binding (GO:0008143)

Organism: Mus musculus
Source: miEAA, GO Annotations indirect mature

microRNAs (47):
- mmu-miR-876-5p
- mmu-miR-124-3p
- mmu-miR-9-5p
- mmu-miR-344d-3p
- mmu-miR-5135
- mmu-miR-425-5p
- mmu-miR-541-5p
- mmu-let-7b-5p
- mmu-miR-136-5p
- mmu-miR-1949
- mmu-miR-340-5p
- mmu-miR-410-3p
- mmu-miR-290a-5p
- mmu-miR-709
- mmu-miR-706
- mmu-miR-292a-5p
- mmu-miR-339-3p
- mmu-miR-363-5p
- mmu-miR-181a-5p
- mmu-miR-375-3p
- mmu-miR-376b-3p
- mmu-miR-3102-3p
- mmu-miR-3065-5p
- mmu-miR-758-3p
- mmu-miR-875-5p
- mmu-miR-5119
- mmu-miR-3089-5p
- mmu-miR-362-5p
- mmu-miR-34b-5p
- mmu-miR-17-5p
- mmu-miR-674-5p
- mmu-miR-5101
- mmu-miR-3473d
- mmu-miR-3112-5p
- mmu-miR-1195
- mmu-miR-298-5p
- mmu-miR-742-3p
- mmu-miR-344e-3p
- mmu-miR-141-3p
- mmu-miR-149-5p
- mmu-miR-132-3p
- mmu-miR-125b-2-3p
- mmu-miR-324-3p
- mmu-miR-377-3p
- mmu-miR-224-5p
- mmu-miR-695
- mmu-miR-335-3p
